Gene set: GST C 3
Species: Homo sapiens
Database: Enrichr library Pfam Domains 2019
Set type: genes whose proteins contain a domain or belong to a family
Resource: https://pfam.xfam.org/

Genes (10):
GSTP1, HPGDS, GSTO1, GSTA5, GSTA3, GSTA4, GSTM1, GSTZ1, GSTM4, GSTA2
